# PMC7729199-Table 2.XLS-down T Vs C-Unnamed 7

Organism: Homo sapiens
Source: Enrichr library Rummagene signatures
Set type: gene sets mined from supplementary tables of open-access papers
Resource: https://rummagene.com/

Labelled down (1255):
GPR37, ASMT, UGT3A2, FBXO16, LPP, GSAP, CCDC121, MOG, NEURL4, USP49, ACAP3, NAV2, CYB5A, CCDC71L, ENDOG, UBASH3B, PEX26, NR1I2, DPEP2, ZNF580, DNHD1, TNNI2, FIBP, SNRPA, LAMB2,
SMIM24, DEFB4B, IGFL3, HMMR, FJX1, GTPBP6, DDX27, BNC2, HTRA1, METTL26, ACTR5, NFKBIL1, QDPR, ALPP, LSMEM1, AQP5, EZR, CXCL3, TAS2R14, PLEKHA5, BOD1, TRPM2, ZGLP1, TPSG1, CPZ,
GPR50, GJB4, IL17B, PPDPF, SYNE3, POU3F1, INTS5, NDUFS6, DAND5, CCDC22, TAGLN2, TGM4, C1QL1, PRPH, TMEM61, HHATL, SNX15, ERO1B, KRTAP5-10, ADCY4, PPM1N, IK, COQ4, GSPT2, TRIM34,
LGALS3BP, CXCL1, DEFB136, TMEM132B, SIRPG, KPNA6, LCP1, MCEMP1, KIR3DL3, CRHBP, ZNF280B, HOXB13, HAUS1, SPACA9, SERBP1, CATSPERG, AQP4, ABCF2-H2BK1, CLDN7, MYCBP, ADAMTS9, ANKRD53, TMEM258, PPFIA4, TMEM253,
XRCC6, COX6A1, KRTAP12-2, DYRK3, DENND11, OR2A7, CLEC5A, ITPA, SELENOO, FBXW11, SIK3, SLAMF8, EXOSC3, ZNF609, FANCD2, ZBTB46, DDIAS, TMEM242, FOXI1, CLDN5, NHP2, ANKEF1, ULBP2, DLX3, CRAT,
EXOC4, SLC35G4, ZNF605, WASHC2A, KRTAP10-8, CDKN2C, ZNF618, LGSN, TBC1D10A, P2RX6, TMEM150B, CENPN, CPNE2, METTL6, GMPR, GLB1L, MYBPC2, PKP1, CMPK2, CCDC159, USP29, NPM3, DCLK3, CALHM5, OR10A6,
MTMR4, TNPO2, SPTBN2, TPBGL, PLPP7, EPHA8, ZNF728, NEURL1, WASHC2C, DDX28, NUMB, TULP1, THEMIS, CLDND1, ZNF595, PLAUR, TMEM25, WDR25, DUOX1, BCAS2, COQ8A, SP110, EML3, ADCY5, OR2A1,
PDE4C, SLC25A47, KIF26B, RUSC1, TRPM8, TSPAN4, SLC6A9, FKBP11, CUTC, KDM6B, JCAD, CXCL6, SUSD1, FGF12, LBX2, DNAAF6, PTPMT1, YWHAE, BARHL2, BLCAP, KIR3DL2, CENATAC, LECT2, GABRB2, DLX5,
ZNF732, SERINC3, HYOU1, PDLIM2, BRCA1, TCEANC2, NDUFB11, PAQR8, UGT1A9, TXNDC15, RCN3, DCAF4, NUTM2F, AMIGO1, CD99, PBX1, ERICH3, CXCL2, EPN3, DPPA5, GTF2H4, TNRC6C, WDR37, EIF2B4, DCAF4L1,
CFD, CBLB, GALNT4, MTCH1, OR3A1, FHL2, PHYHD1, ACSM2B, SLC12A1, SCAP, ACP4, MEMO1, COPG1, MIOX, KRTAP9-9, GJA4, PHYHIP, PSME1, EPHB2, CMTM6, ARHGAP1, ANKRD63, WNT1, KMT2D, DCAF10,
FGF10, TBC1D10B, ALPI, DHRS1, TTC16, ARHGEF17, LYST, SRCIN1, OR1A2, CTSH, SPRED3, TSHZ1, SCUBE2, PGLS, FOXRED1, TRPC3, ZNF784, DRC12, ARF4, MICOS10-NBL1, PNPLA6, SELENOI, SLC33A2, PUM3, SAR1A,
CNOT6L, LENG1, RASGRF2, TP63, SLC9D1, OR8D2, CTPS1, CCDC93, ACOT1, HSP90B1, CENPB, SLC25A4, CCDC50, FKBP1C, PDZRN3, UGT1A10, CSMD1, DDTL, LRRTM1, HPCAL4, SLC30A2, NRROS, WDR18, ITGB1BP1, ZNF718,
YTHDF2, NOTCH3, TRA, HADH, ZNF296, EIF1AD, SMCO2, COA8, RNASEH2A, PPA1, SYNGAP1, COL9A3, KHNYN, PGAM1, RPL26L1, PTPRS, JDP2, PRDM13, CRABP1, LYPD2, PRADC1, HDGFL3, KRTAP9-6, CRIM1, IFI27,
LRRC4, SLC35G6, NDUFB9, SDR42E1, WIPI2, CGNL1, XKR8, AQP1, ARHGEF37, THAP7, E2F3, KRTAP10-1, CRB2, NRXN2, SERPINB9, PAPSS2, CHST5, ZBTB47, GLRA2, TIPE2, OR2A4, ITGAM, GOLT1B, DCAF4L2, SMNDC1,
TLCD4, ID1, SMAP1, KIR2DL2, HAGHL, SHANK2, DNM2, FRMPD1, TMIGD3, FLT4, PPP3CB, RNASE9, ICAM1, MIIP, STAT1, CA3, ENG, PLIN1, KCNJ13, PIGQ, KRTAP9-3, HOXA4, LRRC32, HSPG2, RPS6KL1,
LDLR, KRTAP10-9, SMAP2, GLMP, UGT1A7, RNF222, ZNF726, SP5, LGALS12, CHST6, AQP3, NR4A1, GORASP1, GPR137B, NXN, SFT2D3, NEMP2, DRC1, RRH, DLK1, USP21, CCDC33, GAREM2, POLA2, KRT16,
OR9K2, COL5A2, TRIM11, RNASE12, PRR15L, ECRG4, BYSL, ZBTB8A, TDRD12, DEFA5, CLPTM1L, CYB5R1, TNS2, RALGPS2, KIR3DS1, MASP1, VMA12, NDFIP2, PRCC, FUCA1, TMEM179B, ENSA, PTMS, KIR3DL1, VN1R4,
MRPL57, ARHGAP45, PKN3, ZGPAT, SLC17A2, STAP2, SMAD6, CHTF8, H3C13, APLP1, HPX, FBXL14, CLK3, NIPA2, E2F5, RAD51C, ITM2A, KIR2DS3, CALB1, NDUFA11, KRT19, ZNF708, KLK13, SHF, CDH23,
PDE6G, ANKMY1, HDAC5, OR1S1, NAPEPLD, TDRD5, ULBP1, KRTAP10-12, RASSF7, RICTOR, KIR2DL3, MSGN1, ADGRL1, TKFC, RPP40, GSDMD, USP53, VRK3, RARA, OR1S2, FAM120B, ATCAY, SMIM20, KRTAP9-4, HSP90B2P,
HDLBP, PML, CCNK, SPATA2, TSC22D3, NOX1, ZC3HC1, KRTAP19-1, NUTM2D, SMG5, DAZ2, GRAMD1A, APOL2, STRCP1, SUOX, NUTM2A, SLC5A5, SLC35F4, BMP2, DPF1, BOD1L2, CRCT1, USH1C, SYDE1, NRAP,
ZDHHC15, HIC1, CRYAA, TBX18, SLC9A4, NR6A1, SCN4A, GAPVD1, ZNF641, UGT3A1, LRRC43, CYB561A3, SNRPC, CNOT7, TONSL, RAB18, PAPOLG, KCP, GMPPB, GINS3, PCYT2, PSG8, KRTAP10-6, ALPG, XYLT2,
CALHM6, CD47, EFNA5, LLGL2, PLIN5, CEACAM7, ZRANB3, EPHX3, IRX5, ARRDC4, MIXL1, KRTAP12-3, USP20, IGFALS, MPPED1, DDA1, SIRPB1, RPL36, MEP1A, CA4, MYADM, TRPC4, CWF19L1, CRACR2B, NKAIN2,
BABAM1, ATP6V1H, THNSL2, NT5C, ALKBH5, MBD6, PCMTD2, ZDHHC22, DSG3, KLHL3, DPYSL5, TRRAP, PCDH11Y, GCNT2, PMEPA1, SHD, TMEM160, TRAF4, ELAC1, FBXW7, ATP1A1, IL17D, ZNF574, PCP2, MAMDC2,
APOL1, TRO, DHX34, OXSM, CNMD, ACTA2, TRIM50, HEATR9, BEND7, RHOF, SACK1D, ADAMTS14, UBR3, PIGY, PRR23A, CNN1, INTS1, ARG2, MORF4L2, PSG6, SEC22A, PYGO2, ATF7IP2, SLC35G5, MAP2K1,
KCTD2, SASH1, PCNP, ZNF106, NOTCH4, BRINP2, NCOA6, LENG9, PARG, DNAJC21, ZBTB45, IL36G, PCDHGA3, OR2A42, PF4V1, TBPL2, AZIN2, ACTL6A, HOMER1, SERPINB2, NRSN1, WRAP53, ABCF2, ZNF117, NUTM2B,
VWF, BPIFB6, CARMIL1, DGKA, CLASRP, MMRN2, LRP8, SMIM22, RAB17, ARAF, FBXO9, UROD, CDHR1, KRT7, USP43, FAM229A, TIE1, PRSS37, FKBP1A, IFI27L2, CDC14A, B4GALT7, CD3E, SIX2, DNAJC25-GNG10,
KRTAP9-2, TRAIP, ARHGEF1, PSKH1, SCARB1, NRM, OR8J3, FXYD7, DHX58, YAP1, KRT18, BRDT, PLEKHM1, KIF9, HSD11B2, XKR7, AMACR, RTN3, DNAJC25, EIF2AK4, NPY2R, GMFG, VAT1L, ATP6V0E1, PPP2R2C,
IFTAP, OR2F2, WDR59, CALML5, PRDM15, LYNX1-SLURP2, HNRNPA3, FKBP9, CLTC, RASAL1, BMP8A, PPEF1, VRTN, GRIN2A, PATL2, DNAJC7, ZMYM6, LIPN, MOGAT2, IFRD2, PDP2, TMEM100, PRR23B, CCDC13, MRPL52,
ZNF709, SPR, NELFA, RNF40, CYTH2, GTF3C1, KCNA4, SHOC2, CCDC17, MAG, CLIP3, ZNF266, CEACAM5, MTG1, MIA, GLTPD2, CXCL5, SLC22A1, SEMA3B, HACD4, CYSLTR1, CCNJL, ABAT, KRTAP10-3, ZNF90,
CTNNBIP1, KIR2DL4, KRTAP20-2, SEMA3F, KCTD7, C8G, AHSP, SLC16A2, SERPINA1, IGFL2, RAMP1, NUTM2G, TCEAL9, KLHDC2, HS3ST2, ZNF490, HAUS2, PORCN, SLC25A38, MICAL2, NDUFB7, SMPD1, HLA-DQA2, SEPTIN4, CTDP1,
WNT6, ASPHD1, FAM124B, ANKRD46, LEPROTL1, PABPC4, KRTAP5-2, GINS2, NMRK2, KIR2DS2, CACNG8, INSIG1, RFPL4B, PCOLCE, TTLL8, LRAT, KIR3DP1, NCBP2, FAHD2A, OR1J4, SMIM12, DEFB4A, PRLHR, DEGS2, COX14,
BCAT1, PIGZ, SMIM8, ARMC9, COL5A3, CD177, SLC36A3, PEX19, ZC4H2, OR1M1, PRPF6, GPER1, TMX2, KRTAP10-2, FOSB, KRT35, SLC6A8, KIAA1755, RNF166, CD200R1L, AOC3, ANKRD10, GTF2A2, RFX2, SRXN1,
CSRP1, KRTAP5-7, COX10, LDOC1, RNF224, NFRKB, EDA, SDHC, TRPV4, MUC5B, GJB5, MIDEAS, ADAM22, UBE4B, FBLIM1, KLHL10, PPP1CA, SLC39A2, BRD9, MSC, PSMF1, LRPAP1, GLI3, CEACAM6, DVL1P1,
RXRB, KLC4, SYCP1, EFTUD2, DNAJC5B, TIMMDC1, PSG4, KRTAP10-10, CCDC85C, TLE3, DVL1, NXF2, PAX5, PERM1, OR1A1, CD200R1, ACSM2A, SYVN1, DMRTC2, GPHN, MTNR1B, TMEM233, HK2, CREB3L1, PTGIR,
H1-4, RAD51AP1, ZNF562, FOXE3, ENO2, RPL26, FN3K, HYAL2, RECQL4, SLAMF9, CYTH4, CYP26A1, SEC24A, TMPPE, FAHD2B, LRRC1, CATSPERZ, STX1B, RPL8, NYAP2, GP9, GLRX5, ACSS1, AMN1, CBY1,
DAZ3, MPST, ASCL5, INAFM2, OAZ3, GC, H2BC13, GRM7, RSF1, RASL11A, OR3A3, ZNF561, CILP2, AP4M1, CARD19, DERPC, ELMO3, MOB3A, MRAP, IFI44L, KRT33A, FMO1, RIOK2, NCAPH, PPP1R14A,
PROSER3, RABGGTA, POU2F3, RAP1GAP, NCALD, UGT1A8, IGFL4, SLC43A3, TRAC, KRTAP5-5, SPTY2D1, GPRASP1, SLC12A5, MFHAS1, GAST, GIMAP4, CEACAM20, CYP46A1, OR10A2, DVL2, FZD9, SSTR4, NUTM1, DHX9, KIR2DS4,
GALE, ZFHX2, H2BC26, ACP2, ADD1, PLEKHB1, NBL1, PSG3, H1-10, NANOS3, RC3H2, FANCE, NKX6-3, IL17RC, PDIA2, PIP5K1C, MEX3D, ITPRIPL1, SYS1, INO80, PSG7, ZDHHC1, HFE, NANOS1, CADM3,
PTPRK, PLCD1, KIR2DL5A, OLR1, NPB, SPATA21, FAM149B1, CAPN15, SCUBE3, ARHGAP22, NT5DC2, NKAIN1, HASPIN, ACOT2, KAT8, DDHD1, ANXA7, KRTAP10-4, PCDHA10, CTNND1, PF4, NECTIN2, PHF5A, TMEM52, NXF2B,
FZD2, CRYL1, FRAT1, MTSS2, MVD, ST3GAL1, HRAS, CDKN2A, HSPA12A, MT-ND4L, BEX4, COMMD10, GPAT4, PIERCE1, DAZ4, KRTAP9-8, TMEM94, CIAO1, SPZ1, CEACAM1, LYNX1, SMU1, ETV4, UBXN1, PPM1K,
TMEM139, PANX3, PCDH11X, HK3, IFIT1, SUZ12, H3C15, H2AX, HSPB3, KRTAP10-11, PHYH, HIP1R, CHCT1, AFAP1, KIR2DL1, HSPB7, CFAP418, TMEM177, NR1H3, CAPN12, SGCD, NFIX, DENND4C, CPS1, MROH6,
KIR2DP1, ADAP1, PYROXD2, PXT1, GARIN1B, A4GALT, CECR2, ADGRB2, KRTAP19-3, DAP3, RSPH14, ASCC2, PPP1R16A, PGAM4, RBMS1, SZT2, TNFSF14, PSG9, LCN2, ZNF8, PPT1, SSR4, STK16, ZNF716, OR1B1,
NDUFC1, GRPR, YIPF3, SLC17A9, USP31, EPOR, RGS12, PSMD3, HOXD9, MC5R, PSG1, PTGES2, ANGPT1, DMRT2, RHOC, BMP8B, DUS2, SLITRK3, LHFPL7, ACRBP, YIF1B, TMEM171, THOC6, STRC, CARS2,
RPUSD3, RDH5, SON, SESN2, ULBP3, B3GLCT, CACNA1G, MAPK8, OR1N1, OR51T1, TMEM107, GYS1, THSD4, CALM1, MRPL41, CPNE6, SGF29, SMURF1, XBP1, OR8J2, CYP27B1, MZB1, MFN2, TRAP1, BRI3BP,
OR10A5, RAVER1, KIR2DS5, LMNA, KIR2DS1, HSD17B14, DAZL, TMED10, CDK5, TNFSF9, GCLC, MPV17, IFI27L1, NCBP2L, LMNTD2, SRARP, MRPL54, KRTAP10-5, PCDHGC3, SLC35G3, SSR2, DAZ1, IFT52, NOXA1, SMIM15,
PALM, ETV2, GJB1, MED23, CAV3, GSTP1, ETV6, TMEM98, TRMT112, PPT2, MSL1, GCDH, AKR1B1, AKAP6, TRIM44, PDLIM3, SPEM1, PLA2G15, ZNF579, YARS1, PET100, WFDC8, GPR6, OR1J2, D2HGDH,
MRLN, KIR2DL5B, SLC7A4, STARD5, METTL16, PIGV, TLE2, MARCKS, DDT, CD93, HCST, EIF2AK1, UMAD1, UBXN8, SACK1F, PHF19, CMTR1, KRTAP4-11, CEND1, TGFBR3L, EPHA1, RUSC2, CMTM1, PRR23C, TTBK2,
CAMKK2, EZHIP, IDH1, CCDC86, IFIT1B, LTC4S, CCR2, CD14, CCSER2, ECHDC3, LTBP3, B3GALNT2, TEX36, PFDN6, PNO1, TRAF2, KRTAP9-7, NUTM2E, NSA2, CMTM3, YJU2B, GABRG2, REM1, SPIDR, ASB10,
HEPACAM, KDELR1, CALB2, TMEFF1, NLGN3, SF3B3, RHOT1, CITED2, KLHL5, HEYL, RHBDF1, NEURL1B, MSANTD3-TMEFF1, ANTXR1, ID2, GPR150, TCF19, HLA-DQA1, EIF4EBP1, ANKDD1A, SIX6, B3GNT7, PFDN5, IGFBPL1, ZMAT3,
STAB1, TMEM268, MS4A14, ZNF646, ALOX12B, GPR61, HYCC2, IER3IP1, MTERF3, STK31, H3C14, C5AR1, RPL18, EDNRA, TMEM161B, DPH7, DDX18, RETSAT, SHROOM2, MMAB, OOSP1, SPX, MMP25, RBPMS2, PAIP2,
CCL1, ZBP1, NUDT19, POC1B-GALNT4, PRDM16

Study: PMC7729199
